# response to UV-B

Organism: Sus scrofa
Source: Gene Ontology annotations
Aspect: biological process
Evidence codes: IEA electronic annotation

Any process that results in a change in state or activity of a cell or an organism (in terms of movement, secretion, enzyme production, gene expression, etc.) as a result of a UV-B radiation stimulus. UV-B radiation (UV-B light) spans the wavelengths 280 to 315 nm.

Genes annotated directly (3):
- IL12A (interleukin 12A): involved in, IEA
- IL12B (interleukin 12B): involved in, IEA
- RELA (RELA proto-oncogene, NF-kB subunit): involved in, IEA

Further genes annotated to more specific terms (7):
HYAL1, MAPK14, DSG1, MAP3K20, STK11, HYAL2, CDKN1A

Identifier: GO:0010224
Synonyms: response to medium wave ultraviolet light stimulus; response to medium wave ultraviolet radiation stimulus; response to UV-B light stimulus; response to UV-B radiation stimulus; response to UVB light stimulus; response to UVB radiation stimulus
Parent terms: is a response to UV
Child terms with annotated genes: cellular response to UV-B (7)
